# SW579

Organism: Homo sapiens
Source: Harmonizome dataset DepMap CRISPR Gene Dependency
Set type: cell line
Association: gene-cell line associations by sensitivity of cell line to gene knockdown
Measurement: relative cell proliferation

Head and Neck Squamous Cell Carcinoma cell line (Cancer Dependency Map)

Genes (820):
EFNB1, OPHN1, PJA1, DAB2, BCAT1, TWIST2, DMTF1, SYCE2, LMBR1, IRAG2, F10, STARD8, HEPH, SGTB, SOX5, SNAI1, PRRX1, RFX1, GSX2, FLG, PEAK3, LNX1, PLCG1, IDI2, CDH20,
YIPF6, LMNB2, ACSF2, SERINC5, TNPO2, GOLGA7, RNF208, SCFD2, PPP1R12B, DAND5, HDAC9, ATP6V1C2, FHL5, HNRNPUL1, ACTN4, EVA1A, DNAI7, KIF12, ODAD3, CCDC97, DNASE2, RECK, MAN2B1, OXR1, PEX16,
BCORL1, AKR1B1, DIPK2B, ATP9B, NOD2, OR5M1, FOXC2, ZNF165, RAB9B, IL21, TRAM1, OR52J3, CDH9, IL32, PCLO, WFIKKN1, PGAM4, LRCH3, ZNF850, ADGRL3, IFNL3, SLC66A1, FGF7, CARD9, TRIM4,
PARP9, OR51T1, LILRB1, MSN, SCAI, LBX2, MC5R, DEFB113, BBS4, ADGRG6, CPSF7, UNG, SCN4A, ADGRF4, OR51G2, KLF2, C19orf81, OR2H2, FHL1, HSPH1, HSPA4, CGREF1, ZSWIM6, ZEB1, PDGFRA,
WDR72, EEA1, TMED6, DIPK2A, CDRT15L2, TULP4, FEZF1, OR8B2, RSPRY1, PXK, PDGFA, SEC31B, RBMS1, HAS2, TRIM59, PODNL1, NUPR1, MARK4, PHF21A, ZCWPW1, FAM219B, HMG20B, BMP6, DCHS1, BEST2,
PIGK, SERPINF2, BTBD6, ERGIC3, DERL1, VIM, SLC25A17, SH3RF1, TRIP10, CACUL1, TEX26, TEX35, TMPO, C16orf96, RAD23A, INPP5F, OR6B2, BAIAP2L1, LASP1, HS3ST5, PPM1L, OOSP2, GJB2, OR52N4, STUB1,
BLZF1, SERPINA10, PLEKHH1, ANKRD28, RUFY3, MS4A12, SPMIP9, PI16, PCCB, ZC2HC1B, ZNF451, SIAH1, SYTL3, AQP11, CNIH1, ICAM4, AGPAT4, ACKR5, ZBTB46, LILRA2, FAHD2B, N4BP1, AGTRAP, CCDC120, FAM168B,
CD40, XPO4, RASAL2, RAX2, MTFR1, AKAP8L, WDR44, SMARCA1, SLC29A4, SMCO3, ATF6, MYCBPAP, ADNP2, ECRG4, DNAAF1, SDCBP, OCM, SEMA5A, SASH1, RBPMS2, CALML4, CUL4B, ADRA1A, G3BP1, AKAP19,
CYP4F2, ZNF30, TTC8, COLGALT1, ASAP3, SLC7A7, PFN4, WNT16, NETO1, GBX1, PLA2G6, NEK11, MS4A6E, CREB3L2, CD164, PTGFRN, TMEM205, EMD, TMEM185B, ELK3, CXCR6, TTLL12, LRRC59, SDF2, TSPEAR,
ST3GAL2, GDF5, RIN1, MUC6, UBE2A, CHN2, RTBDN, RBPJL, TINAGL1, SURF4, IKBIP, PRSS3, FBXW9, SPRR4, SCP2D1, CEP95, PROX2, TMEM167B, AKAP5, ZFAND6, ARL11, MYO9B, CRYBG1, JDP2, PDIA6,
OR4A16, NHERF2, TRIM6, EDN3, TMEM256, ISX, AADAT, SAR1A, HIC1, CADM3, CDC42EP4, CP, SLC25A48, YWHAB, CD1D, SMPD4, SLC35B3, PABIR2, RBM27, LY6G5B, ERI3, SLF2, TSPAN15, SLC39A13, MAST1,
MDH1, OR56B1, CRP, RAF1, WNT10B, CCDC142, EPN3, SUN2, KRTAP22-2, ARSF, DIPK1C, FAM234A, SDR39U1, ZNF616, CCL20, KLHDC9, FYCO1, LRRC34, KLHL14, MPST, CAMK2B, SCUBE1, ADAMTS14, PRAMEF14, ZFYVE1,
ZBTB26, C2CD2, UBE2K, CYP2W1, CAMK2D, RIPOR1, IL16, ANTKMT, HDGFL1, SEC16B, TAGAP, DUSP26, DNAJC18, APIP, C1QTNF9, CX3CR1, OR12D3, SLC22A2, ASRGL1, LARP6, IPO5, PRDX2, TMEM244, MRC2, CREBBP,
CCDC85C, OR52E6, CHAD, CIRBP, OR6K3, CNPY3, TPSD1, PRICKLE2, C8orf34, PTPN18, GJC1, OR7A5, MYLK3, C9orf40, TMEM209, SUPT20H, CAP2, CMTM1, HNRNPD, GNAI3, HTR1A, CYP7B1, HSD11B2, UFSP2, MFGE8,
SELE, CASP9, PQBP1, SCYL3, GLRX2, MTHFSD, SEC24A, PNMA8A, GPX8, RPL41, TUFT1, PYHIN1, AGAP1, IDH1, PCDHGA1, LEPROT, UBTD1, DNAJB1, TTL, GAB3, XKR7, ALG5, MPP4, SPATA25, YTHDC2,
YWHAQ, EIF2D, FGFR1, PDZRN4, SRARP, MICA, SLC25A14, OR6B3, SOS1, WASF2, PRKAR1A, TMPPE, FAM9C, FCGRT, CARMIL1, ZIM2, ZNF576, APOB, PRKACG, GPX3, COL18A1, KLHL30, GGH, DEFB136, ABITRAM,
SPACA1, MLLT1, IL23A, KLF1, ACOT2, SPCS1, GCDH, COMMD5, ANO2, YWHAH, PCDH18, TMEM200A, SLC61A1, ATP4A, ARHGAP30, VAT1, CHST2, CTNNB1, EPCAM, ATP13A3, CKAP2L, TEX46, SLC12A5, FAM8A1, MED13L,
WFDC1, ZNF707, SEL1L, RNF135, SLC22A8, KDM5C, PPP1R1A, TCF23, DCP1B, JUN, PLXNB3, ACTR5, NT5C2, SPINDOC, RABL3, VTA1, NMRK1, SPOCK1, IRX4, USP54, AUP1, AKAIN1, PXT1, KRT27, S100A5,
U2AF1L4, C1QL4, DTNA, CCDC169, TMC5, LARP1, ATRX, PLA2G2E, ZSWIM4, ARHGAP39, NME1, RIDA, MIA3, HAPLN3, LACC1, ELFN2, HAP1, PHLDA3, KRCC1, PFN2, PLAAT3, PAK4, COL10A1, CIB3, CHRD,
OR6K2, NME4, STX2, RND2, AMH, ZNF79, PIR, PPFIA1, CDCP1, MANF, TECR, TRAPPC13, BEX4, CILP, IMMP1L, HOXB7, FHOD1, MRTFA, SEC62, BGLAP, PDCD1, SYNJ2, CCNO, SV2C, MARVELD2,
PGF, BHLHE22, MYLK4, GLDC, MAP1LC3A, GRM7, SLAMF8, OSBP2, DRGX, LRP2, KALRN, MED23, CYB561, ACY3, MUC7, MARCHF1, OR5D18, SPEF2, LMNA, OXSM, BAIAP2, NANOS3, OXCT1, WWP1, APH1A,
TIMM17A, VPS36, GPR37, PRAMEF4, MUS81, DENND6A, RAPGEF2, SFXN4, LRRC17, KRT14, SAA4, SIRAL2, GOLGA1, KLHL21, KIF22, WNT8B, MSANTD3, ABHD18, MORC4, FGA, HECTD1, LARP4, IL22RA1, FAM53B, IL1B,
BECN1, FAP, CDK13, RCSD1, FN1, PARP4, UPRT, MON2, DDX39A, SYP, SLC4A3, ASTN2, HUNK, RETSAT, VCAN, ALPK1, TMEM38A, CNGB1, EXT1, LAYN, MAPDA, MMD, SMIM1, RCCD1, FOXD3,
ZDHHC5, BACH1, MOCOS, ARHGEF15, NAA11, PHPT1, ZNF700, SLC10A2, KLHL3, MDP1, ID3, TDRD12, OR1L8, DERL2, PLA2G4A, HSD3B1, DOCK7, DYNLT5, CDK5RAP3, JMY, CAMK2N2, MST1R, OR52M1, CAMK2N1, SLC25A35,
ZZZ3, TMEM9, FGFBP3, LRRC36, LYL1, ADAMTSL2, TADA1, ARHGAP1, KRT74, CKAP4, OR8H2, ARL8A, COL20A1, PTGES3, OR7C2, KCNAB3, DNAJC3, SUGCT, CHD5, DUSP15, BRK1, SLC8A1, NEMF, PBDC1, OTOP3,
TTLL9, CFAP77, NFATC2IP, WRNIP1, TEDDM1, MANBA, FABP12, PAIP2, VCPIP1, POTEE, ZNF474, RASSF1, MAGI3, ZSCAN23, REPIN1, FKBP14, RAB40C, PATE3, VAMP1, CHRM1, H2AC21, ASTE1, HCRTR2, PI4KB, KAT2A,
ITPRIPL2, C19orf25, PLCD4, LAMB4, KRTAP22-1, NCKAP5, REM1, ACSM2B, SMARCD1, MBNL1, HBD, HENMT1, IQCK, C11orf86, PARP2, FAM149B1, OXSR1, TOX3, FAM124A, IL19, WDR47, CYP4F11, PAG1, OSCP1, FAM162A,
PLP2, NAAA, OR10A5, CYP39A1, SMPX, GNB2, TFAP2E, TGOLN2, NGLY1, BOLA3, OTUD5, IFT52, OR9G1, OR2A25, COA8, B3GNT9, CNN1, KLC1, ABLIM2, RAD52, KPNA4, TNFAIP8, ALG6, SPTB, MAGEB18,
C3orf38, GSTA5, CLDN20, PRR12, NOMO1, JAG1, AIMP1, RBMS2, NIPBL, ZNF564, MAL, DIRAS3, SLC35B2, EOLA2, TRIM77, CBFB, PRKACA, RSAD2, TEKTL1, PALM3, TMEM185A, NFE2L2, TNFRSF19, KLHL17, AP3D1,
TADA2B, AP4M1, WNT2, MYH2, SPP2, SLC16A7, PHRF1, ASS1, SLC20A2, MVB12B, KLHL33, CHCHD5, AKAP3, AIP, KLK13, OR10A2, DEK, CHRDL1, NACAD, PPP2R2A, INHBB, POLB, JUNB, TENT5B, TTC38,
PGAP1, FRMPD1, DNAJC16, GTF3C6, CCL28, TRAPPC2L, POU4F2, TDRD9, BNIPL, TAF5L, PCDHB6, MATCAP1, DGKD, TFAP4, FFAR2, XAGE5, MCU, CALR, TEX13B, ZNF461, BCL2A1, HS2ST1, PDC, KIAA1210, DYRK1B,
FSD1, RUNX2, RNF31, RC3H1, CTXN2, ACRBP, NUP58, CNEP1R1, AKT1, SACK1C, ATP2C1, CABYR, CLCN5, FOXL2, PBOV1, HSD17B12, XKR4, OR10Q1, GPR155, LAD1, CASP7, MTX1, ETFRF1, RALA, MIB2,
ZMYND8, LRIT2, CD68, GRB14, KRT40, SUMO3, TPM4, TEX12, XPNPEP3, MLLT11, OR4K14, CYTH4, SUPT7L, ABCC1, ZNF16, CFAP107, EGLN1, CHADL, LAMP5, HSPA2

Link: https://depmap.org/portal/cell_line/ACH-000163
